sterol O-acyltransferase activity
Candida tropicalis MYA-3404, Gene Ontology annotations

Catalysis of the reaction: a long-chain fatty acyl-CoA + a sterol = a sterol ester + CoA.

Identifier: GO:0004772
Parent terms: is a acyltransferase activity, transferring groups other than amino-acyl groups
Aspect: molecular function
Evidence codes: IEA electronic annotation

Genes annotated directly (1):
- ARE2 (sterol acyltransferase): enables, IEA
